ZNF552 (zinc finger protein 552)
Homo sapiens, ChEA3 tissue library, skin

Content: genes co-expressed with the factor in samples of this tissue

Co-expressed genes (300):
RP11-622A1.1, RP11-265B8.5, PDC, KARS1P1, RPS24P12, RP11-737O24.3, RP11-386I23.1, RP11-234A1.1, RPS23P6, FOXD4L1, LRRC37A16P, HTR7P1, CTC-571O20.1, ZNF12, MRPL35P3, RP11-252P18.1, EBNA1BP2, RP1-253B10.1, ANKFY1, CCNE1, GABRA6, MRPS28, RP11-19G24.2, RP11-37J13.1, TTC4,
ANKS6, CTD-2545M3.6, EXOG, FGGY, XPNPEP3, AARSD1, ZNF510, BRD7, ANKRD16, SNRPBP1, EIF4ENIF1, RP11-403I13.4, RP11-404P21.9, RP11-536C10.1, C12orf43, PUM3, ASS1P5, CTD-2349B8.1, CIBAR1, KRT18P25, LETM2, RBMX2P3, EEF1E1, HMGN1P26, RP3-352A20.1,
AC141586.5, B3GALNT2, AC007326.1, COX4I1, CRYBB2P1, TAF8, SLC27A5, SARM1, MEI1, DCP1A, RPS18P9, SLC7A5P1, KRIT1, PTGES3L-AARSD1, WDR45BP1, BPHL, CTD-2651B20.5, FARSB, H4C12, AC138645.2, NMNAT1, RP11-462B18.1, POP5, TMEM17, DHDDS,
KCNAB1, OGFOD1, CFL1P1, TMEM60, ZBTB3, IFT20, AL353662.1, UBBP2, ZNF814, PAIP1, NDUFA7, NDUFA9, ARIH1, CMB9-22P13.1, PHC3, METTL23, LLNLR-285B5.1, C1orf174, SPRYD4, ADAT1, DEPDC5, MESP2, SIRPB2, MAP1LC3BP1, TSLIG1,
PAAF1, SCNM1, DAZAP2, ZNF20, TBC1D23, LRRC37A6P, SYS1, SLC36A3, RRP8, CTC-539A10.7, THUMPD3, RPAIN, UQCC2, TSPAN31, LLPH, SLC13A4, RP11-480I12.9, FRG1, AL365202.1, SDHAF4, VENTXP4, WBP4, GUSBP2, RP11-166B2.1, RP11-344N17.2,
ZNF780B, ZFR2, MED28, RP11-568G11.5, RP11-359P18.2, GALR1, CARM1LP, YWHAQP5, MPV17L, AL132640.1, POLR3A, RPL23P10, HINFP, G6PC2, HERC4, RP11-19N8.2, GYG2P1, CH17-472G23.2, OLA1P3, RP11-109N23.6, TM4SF19, GP6, RP3-449O17.1, RP11-927P21.5, ACTL11P,
RP11-244E17.1, AC004813.1, NR1I3, AP3B2, HSH2D, SPATA31A7, MEFV, SLC39A4, PCSK7, SIDT1, DDX47, AC005189.6, BMS1P1, LMAN2L, EXOC3L2, RP11-286N22.8, ZNF835, DNAJC24, RP11-34P1.1, RP11-209M4.1, TLCD3B, COG7, PINLYP, A1BG, SDHD,
NOP16, DUXA, LRRC37A13P, KRAS, SFT2D1, GEMIN7, SLC60A2, STMND1, CTCFL, CTSW, CWF19L1, NPM1P47, CATSPER2P1, SLC35D4, CCDC174, ZNF169, MRPL40, CTD-2515H24.1, AC073551.1, ADAMTS4, POGLUT1, SVOP, SCAND2P, CLEC17A, MRPL48,
RP11-583F2.1, ZNF470, SPACA6, RPL7P58, RP11-226E21.4, ZNF674, NME6, SUGT1P3, ACOT11, CASP16P, ZFAND2A, RP11-136C24.1, PSMB5, NHSL2, ENPP6, CTD-2554C21.2, PLEKHD1, RASGRP1, NPHP1, AC016549.1, SNRNP35, SFXN2, GTF2IRD2, RP11-231N9.1, AP4S1,
RPP14, CEP83, AC016712.1, PDE6A, SERPINA10, ZNF382, NLK, PCDHGB8P, FAM47E, SLC25A53, METTL2A, NIM1K, CSTF2, USE1, NIBAN3, BLACE, PRELID3BP8, NDUFA2, USP8, RP11-624J6.2, NDUFA3, LY9, PIGP, OR8S1, CCL5,
FUT1, TMEM213, COQ6, CCDC24, AC093106.4, FRMPD3, ETFRF1, AC068724.1, ANKK1, ZNF562, TPTE2P6, NYAP2, SYP, HECW1, RP11-252A24.2, EML6, AP006285.1, AP006285.2, RP11-339B9.1, INO80C, ADGRD2, RP11-6L6.2, CATSPERB, AC110926.4, MRLN,
ACTR3C, AC105339.1, RP11-10F11.4, MEA1, NWD1, UQCC5, RP11-77H9.1, PIK3C3, CD300LD, RP11-56B16.2, INPP5B, SYNJ2BP-COX16, POLR3K, ZNF394, TMEM236, OTUD3, PMM2, KCNJ11, DCBLD1, MOCS3, BCAS4, IL12RB1, DAND5, HMGB1P39, GOLGA8F
